Organism: Homo sapiens
Source: ChEA3 tissue library, hematopoietic
Content: genes co-expressed with the factor in samples of this tissue

Co-expressed genes (300):
SLC25A15P1, AC069157.1, RP11-158I3.1, RP11-536C10.19, OR5D18, OR5S1P, RNFT1P3, CSN1S2AP, OR5L1, RP11-18O11.1, OR8V1P, OR51P1P, C2orf92, RPL23P10, CTD-2258A20.3, COPS5P1, RP11-486M3.2, CTD-2544L4.1, RP11-385J1.3, RP11-1267H10.3, KRT18P42, SCN8A, NCAPD2P1, HSPA4L, KCNJ6,
PRSS45P, CH17-60O17.1, OR4A44P, CTC-459F4.7, ADAM5, AC002069.5, MYCBPAP, CLCN2, NALCN, DBT, SUDS3P1, ISM2, DUSP14, ECT2L, SNTG1, PRSS44P, RP11-427P5.2, EFCAB12, PHAX, CREB3L1, AC016712.1, PCDHB1, LRRC74B, PGC, TRPC7,
C16orf95, CDC20B, KLHL26, TMEM169, FRMPD1, GTF2H2C, PCDHA4, BCAS4, DENND2A, BARX2, SSTR2, GAS2, ANGPT4, HMGB1P39, MARVELD3, PRKN, P2RX5-TAX1BP3, C18orf32, LDHBP1, ZBTB8B, SLC28A2, AC138649.1, PDE4C, CDH18, LRRN2,
TCF23, HSP90AB7P, NPFFR1, MOGAT3, ZNF506, HINFP, GTF2IRD2, RNF183, PODNL1, RBSN, RP11-438O11.1, RERG, KRTAP21-1, RFTN1P1, HCAR1, DOCK8-AS1, SH2D3A, DNAL1, RP11-338N12.1, PLA2G4C, FITM2, DACT3, QRICH2, TMEFF1, METTL2B,
RP11-290L7.3, TFAP4, RP11-286N22.8, MYH7B, TMEM120B, OR6B3, FTLP10, SAMD5, KRTAP9-6, COL15A1, AFAP1, ARHGEF4, HAMP, GGT6, SULT2A1, DISP2, METTL21EP, CA5A, MDS2, C8orf34, TSLIG3C, MOBP, ZBTB17, TMPRSS4, FUT2,
ZNF713, TMEM52B, CAMK2B, CPT1C, BPIFB1, ZNF527, CACNA1A, ZSCAN4, ZNF843, SLITRK2, SIM2, CYP2B7P, USHBP1, SLC6A16, SPIRE2, DRAXIN, SYNPO2L, ZNF382, REXO1L1P, RIPPLY3, GLB1L3, MTND4P30, LGI1, SLC7A14, RP1-34L19.1,
IYD, KCNH6, GJC1, AC156455.2, GFOD2, GREB1, SLC29A4, DMWD, FBXO48, TLCD2, RP11-551L14.4, CDKL5, ZBTB8A, MGAT4C, NF1P6, PLPP2, TSPAN10, TYRO3, ADAMTS4, ADAM29, IGHVII-28-2, TACC2, RIMS2, FER1L4, ZNF556,
DBF4B, SLC25A16, PIGP, HSBP1L1, HFE, ZNF793, IQANK1, LASP1NB, C5AR2, PRSS27, OPA3, CHST5, PIGR, ART3, MRPS17P1, GHR, CTD-2547L16.3, RP11-382D8.5, DNAAF1, ZNF19, DSG3, RBM22P2, CHST6, ADGRF1, TMEM182,
KRT38, GTF2H2, AC073065.3, MAPK13, RP11-809N15.3, MAS1, RP1-296G17.3, FBXL8, ZNF383, CFAP74, ATCAY, SYT17, RP11-114M1.3, OPRD1, BEND2, KCNE4, KSR2, FBXO27, CA6, HHATL, AC131263.1, TMEM130, SLC25A33, LYPD5, HAP1,
CYSLTR1, RP11-38O23.4, RP11-307A17.2, ATP6V0D2, FBLIM1, WTIP, SLC52A1, CCL16, ANKS4B, GLRA2, SLC47A1, MSANTD1, AS3MT, MPLKIP, SLC1A2, ABCB5, CTB-50L17.14, CINP, RP11-15G8.1, RP11-680E19.1, CCDC30, FFAR4, KIR3DX1, C3orf70, SLC13A5,
ARMH4, OTUD7B, PRR27, SPATA17, TCF7L1, ZFP14, Z97634.3, ONECUT3, ABI2, DNAH7, STRC, RP11-44F14.1, SCN3B, RP11-597A11.3, GRAMD4P3, DENND2C, SCIN, PCDHGA8, CCDC27, AC012454.4, ARPIN, KCTD19, RP11-231P20.2, LRTOMT, YWHAQP5,
PKD1L2, HSPA8P4, TRIM16L, SLC14A2, AC009237.8, DAPK2, ASB18, CLDN4, PDLIM3, SLC60A2, CIROZ, KCNK3, RNF207, CATSPERG, PSPN, LRRC37A9P, TTC16, ZNF674, PLXDC1, ZNF774, STMND1, SHISA9, RP11-2I17.1, PTGIR, DOC2A

Transcription factor: ZNF785 (zinc finger protein 785)
